Organism: Caenorhabditis elegans
Source: WormEnrichr library InterPro Domains 2019
Set type: genes whose proteins contain a domain or belong to a family

Genes (11):
- art-1 (putative very-long-chain enoyl-CoA reductase art-1)
- bag-1 (BAG family molecular chaperone regulator 1)
- ubq-2 (Ubiquitin)
- tbcb-1 (Tubulin-specific chaperone B)
- ubl-5 (Ubiquitin-like protein 5)
- usp-14 (Ubiquitin carboxyl-terminal hydrolase 14)
- ubq-1 (Ubiquitin-related)
- ned-8 (Ubiquitin-like protein NEDD8)
- ubql-1 (Ubiquilin)
- smo-1 (Small ubiquitin-related modifier)
- rps-27A (Ubiquitin-like protein 1)

Gene set: Ubiquitin domain
